Organism: Bos taurus
Source: Gene Ontology annotations
Aspect: biological process
Evidence codes: IEA electronic annotation

Genes annotated directly (1):
- APPBP2 (amyloid beta precursor protein binding protein 2): involved in, IEA

GO term: negative regulation of beige fat cell differentiation
Any process that stops, prevents or reduces the frequency, rate or extent of beige fat cell differentiation.
Identifier: GO:0160276
Parent terms: is a negative regulation of fat cell differentiation
Regulates: negatively regulates beige fat cell differentiation
